GO term: NF-kappaB binding
Species: Sus scrofa
Database: Gene Ontology annotations
Description: Binding to NF-kappaB, a transcription factor for eukaryotic RNA polymerase II promoters.
Identifier: GO:0051059
Parent terms: is a RNA polymerase II-specific DNA-binding transcription factor binding
Aspect: molecular function
Evidence codes: IBA biological aspect of ancestor; IEA electronic annotation; ISS sequence or structural similarity

Genes annotated directly (5):
- NFKBIA (NFKB inhibitor alpha): enables, ISS; IBA; IEA
- MTDH (metadherin): enables, IBA
- COMMD8 (COMM domain containing 8): enables, IBA
- ANKRD42 (ankyrin repeat domain 42): enables, IBA
- NOL4L (nucleolar protein 4 like): enables, IBA; IEA

Genes annotated directly: enables, IEA (15):
- AKAP8 (A-kinase anchoring protein 8)
- ANXA4 (annexin A4)
- CDKN2A (cyclin dependent kinase inhibitor 2A)
- CPNE1 (copine 1)
- EP300 (E1A binding protein p300)
- HDAC2 (histone deacetylase 2)
- HDAC3 (histone deacetylase 3)
- HIF1AN (hypoxia inducible factor 1 subunit alpha inhibitor)
- NPM1 (nucleophosmin 1)
- PDCD11 (programmed cell death 11)
- PSMA6 (proteasome 20S subunit alpha 6)
- RELA (RELA proto-oncogene, NF-kB subunit)
- RNF25 (ring finger protein 25)
- SETD6 (SET domain containing 6, protein lysine methyltransferase)
- TAF4B (TATA-box binding protein associated factor 4b)
